Organism: Mus musculus
Source: Enrichr library Mouse Gene Atlas
Set type: genes expressed above or below average in a tissue or tissue sample
Resource: http://biogps.org/downloads/

Genes (296):
AW060742, Bicd1, Wdr6, Nudt10, Ctxn2, Prkacb, Pnck, Ankrd34b, B630019K06Rik, 4930563E22Rik, Ly6h, Dzip3, Tmem74b, Gjb6, Zwint, Zmym3, Ndfip1, Magi1, Calcr, Nkx6-2, Adamts2, Tceal1, Ccdc85a, Terf2ip, Btrc,
Klhl1, Gnl3l, Mblac2, Erich3, Snx32, Faim2, Tram1l1, Nt5c2, Hdac11, Sos1, Nol6, Sphkap, Slc8a1, Trp53bp1, Dpp6, Cand1, Gprasp1, Tmem47, Dlk1, Alg2, Araf, Ache, Ttc3, Oxt, Gpr165,
Slc39a12, Ankrd6, Ogfod1, Igdcc3, Oprk1, Dzank1, Trpc5, Smim45, Bcan, Gap43, Pithd1, Copg2os2, Rit2, Astn1, Atmin, AW551984, Chl1, Ntsr2, Pdia3, Adgrl3, Dzip1, Pitpnm1, AI846148, Slc25a18, Srsf12,
Rims3, C030034E14Rik, Tro, Doc2b, Galnt16, Flywch1, Rab9b, Kcne5, Zfp788, Magee1, Ptprz1, Rnf214, Pja1, Nrip2, Tunar, Irs4, Amigo2, Vwc2l, Gabrq, Mast1, Kcnq1ot1, Smim48, Npy5r, Abtb3, Blcap,
E130114P18Rik, Rfx4, Lonrf2, Mta3, Usp22, Cbarp, Sall2, Vps13c, Ap1s2, Izumo4, Dscaml1, Fam120c, Peg3, Ntsr1, Mlc1, Spred1, Gpr45, Dcun1d5, Lrp1b, LOC552904, Ncam1, Map2k4, D15Ertd529e, Hexim2, Unc5d,
Map6, Phyhipl, Arxes2, Zcchc18, Mycbp2, Frmpd3, Frs3, Gmps, Itih3, Caly, Magel2, Usp27x, Rhbdd2, Mrap2, Gspt2, Ecel1, 2610002J23Rik, Scrn1, Slc17a6, Rasgrf1, Kif3a, Npas3, Slc6a11, Rsph4a, Prepl,
Fezf1, 1500011B03Rik, Vat1l, 9530051E23Rik, Zfp40, Pcdh17, Gm5124, Ndn, Rasgrf2, Ralyl, Pcnx4, Slc4a8, ODZ2, Hcrt, Tspyl2, Disp2, Insyn2b, Nkx2-4, Usp9x, Pnma8a, Tial1, Nxph1, Tac2, Brinp3, C030009O12Rik,
Rgs17, Nrsn2, Epb41l4b, Tmx4, Gabrb1, Snhg14, Cmtr1, Cbln4, Epm2aip1, Abat, Tub, Tmem130, D5Buc30e, Rmst, Slc12a5, Adcyap1, Csrnp3, Usp11, Gpr50, Cpne9, Rwdd2a, Snap47, Zfp612, Baiap3, Arxes1,
Zcchc12, Gpr101, C77370, 2700057C20Rik, Get1, Nudt11, Gpr173, Ntrk2, Cdk7, Nkain4, Ccdc30, Smarcal1, Npvf, Nalcn, Tmem255a, Nap1l3, Impact, 9330109K16Rik, Vapb, Arhgap36, Cartpt, Syngr3, Gpr17, Cacna1b, Nap1l5,
Fsd1, Micos10, Celf6, Nova1, Fbxo10, Pmch, Slc1a3, Lbhd2, Agrp, Ngb, Zkscan16, Pnma2, Pcsk1n, Ptgds, Gabrg2, Hrh1, Sgsm1, A930017M01Rik, Ttyh1, Slc6a3, Snhg11, Gpc5, Zfp983, Apc2, Fam120b,
Itsn1, Etnppl, Col25a1, Gabrg1, Pcdh7, Podxl2, 9330159F19Rik, Shd, Ahi1, Camk2n2, Scn2a, Pnma3, Minar2, Dgkk, Usp29, Cyp2j9, Ppm1a, Susd4, Hap1, Pnma8b, Resp18, Kif5a, Zdbf2, Rps15a, Gaa,
Meg3, Pak3, Zscan18, Gm4988, Avp, Cfap418, Tmem179, Oprl1, Rhbdl1, Rtl8c, A230059L01Rik, Psd2, Rab36, Prmt2, Ate1, Adcyap1r1, BC066028, Fxyd6, Grin3a, Cntnap4, BC005764

Set: hypothalamus
